Organism: Drosophila melanogaster
Source: Gene Ontology annotations
Aspect: molecular function
Evidence codes: EXP inferred from experiment; IEA electronic annotation

Genes annotated directly (1):
- Mipp1 (Multiple inositol polyphosphate phosphatase 1): enables, EXP PMID:26628373; IEA

GO term: inositol hexakisphosphate 3-phosphatase activity
Catalysis of the reaction: myo-inositol hexakisphosphate + H2O = D-myo-inositol 1,2,4,5,6-pentakisphosphate + phosphate.
Identifier: GO:0016158
Synonyms: 3-phytase activity; myo-inositol-hexaphosphate 3-phosphohydrolase activity; phytate 3-phosphatase activity
Parent terms: is a inositol hexakisphosphate phosphatase activity
